GO term: isoprenoid diphosphate phosphatase activity
Species: Gallus gallus
Database: Gene Ontology annotations
Description: Catalysis of the dephosphorylation of isoprenoid diphosphates.
Identifier: GO:0106405
Parent terms: is a pyrophosphatase activity
Child terms with annotated genes: polyprenyl diphosphate phosphatase activity (1)
Aspect: molecular function
Evidence codes: IEA electronic annotation

Genes annotated directly (2):
- NUDT15 (nudix hydrolase 15): enables, IEA
- A0A8V0YSP1: enables, IEA

Further genes annotated to more specific terms (1):
- DOLPP1 (dolichyldiphosphatase 1)
